Organism: Homo sapiens
Source: ChEA3 tissue library, adipose
Content: genes co-expressed with the factor in samples of this tissue

Co-expressed genes (300):
MYBL2, ASF1B, ELOVL2, PTTG1, KIF20A, UBE2C, GPR19, TPX2, TOP2A, CDC25C, C1QL4, CCNB2, RIBC2, FOXM1, C1QL1, PKM, TYMS, E2F1, RMI2, ZNF488, MCM4, CCNB1, CDC6, KIF4A, NCAPD2,
TEX15, CDT1, NCAPD3, DEPDC1B, UBE2T, MELK, NUSAP1, GTSE1, MCM2, CDCA5, DTL, TUBB, LMNB1, E2F8, SACK1D, MCIDAS, CENPM, HMMR, FANCI, MEIOB, FAM169A, CENPU, TCF19, SMIM45, MDK,
KIFC1, TK1, HJURP, PLK1, ATAD2, NPPB, KIF2C, FTLP12, DIAPH3, PRC1, TROAP, KPNA2, ANLN, HOXD11, RDM1, PBK, NEFH, SPAG5, MGAT5B, GAPDHP14, MKI67, RFC2, RAD54L, RRM2, CDCA8,
APOBEC3B, ACRV1, DHDH, CDK1, POLA2, TIMELESS, RP11-114H23.3, GBX1, CENPH, TRIP13, ORC1, SPANXD, SPANXB1, PRR11, SPANXC, COLEC10, ESPL1, NPBWR1, CKAP2L, HS3ST6, RXFP3, MLNR, FANCA, AURKA, SPANXA1,
SPANXA2, ENO1, HOXD10, GAGE13, GAGE12J, RP11-57B24.1, GAGE2E, NKX2-6, HASPIN, TACC3, GINS1, JPT2, FEN1, DSCR4, CERS1, RP11-167P23.2, L1CAM, GAGE2A, KIF11, MAGEA2B, FOXRED2, TGM2, SYNGR3, RFC5, ITGA3,
GAGE12C, GAGE12D, STMN1, DRD2, TUBA3C, CENPA, NEK2, CTD-2116N17.1, PAGE1, RHOBTB3, IGHV7-40, KIF23, ESX1, BUB1, KIF15, CSE1L, CT45A3, AC103563.3, DYNC2I2, SPMIP9, GINS2, CT47A7, MAGEA1, MCM5, CT45A1,
DLK2, GAGE12F, GAGE12G, PIMREG, CIMIP2C, MAGEA6, COX6CP13, IGHVII-44-2, ZWINT, IGHV3-36, MAGEC2, GDF1, NEIL3, PHF19, LZTS1, TP73, TYRP1, SEPTIN4, PCNA, NCAPG2, TRPA1, TMSB15A, UBA52P6, DNER, KRT81,
FOXR2, FAM133A, KIF24, CD70, IGHVII-33-1, STMN3, NPTX1, MAGEA12, CEACAM18, RFWD3, KRT18, GAPDH, CSAG1, RNASEH1P1, ZNF367, PLK4, CSAG2, CDC45, MAGEA3, TSPY5P, SKA3, INCENP, TTK, IGHVIII-38-1, WDHD1,
ZNF732, TUFMP1, ERCC6L, RP11-215A19.2, OSMR, PRAME, SHISA8, AC006011.4, PKMYT1, NRM, MAGEA11, ADRA1D, CCNJL, DEPDC1, BLM, TICRR, TAF7L, CCNE2, TEDC2, CYP26A1, CT83, DLGAP5, HOXC13, CAB39P1, CEP55,
GAGE1, CDC20, NACAD, CCNO, ENTPD8, MCM3, TEX19, NPY, PSRC1, RHBDL3, RRM1, CTD-2134P3.2, CT45A10, RAD51AP1, CKAP5, AC006987.5, RP1-273G13.2, CACNG4, TFAP2A, GANAB, HTR7, FANCG, PRIM1, FBXO5, EME1,
ZNF887P, KIF22, CENPO, SMC4, C7orf57, TDRD9, KIF18B, ACTB, CENPK, RACGAP1, ETV4, TUBG1, NCAPG, RUMY3, MAP7D2, PRDM13, CPA4, LYPD6B, PASD1, CEP72, MAGEC1, MCM7, POLE2, RP11-570J4.1, DDIAS,
MAP3K9, CDCA7, RECQL4, CHRM4, DSCR8, CKAP2, TPTE, MCM6, CDC7, CDCA4, LMNB2, TOX2, UGT3A2, GAGE10, POLA1, FAM81A, DUX4L35, IGKV1OR1-1, F12, RP11-350O14.18, E2F7, CDCA2, ITM2C, RP11-402P6.12, NECTIN1

Transcription factor: GBX2 (gastrulation brain homeobox 2)
